# folate polyglutamylation

Organism: Homo sapiens
Source: HumanCyc, ConsensusPathDB

Genes (5):
FPGS, MTHFD1, MTHFD1L, SHMT1, SHMT2
